# GOBP_REGULATION_OF_LYMPHOCYTE_DIFFERENTIATION

Organism: Homo sapiens
Source: MSigDB 2026.2.Hs, GO biological process

regulation of lymphocyte differentiation

Members (192):
ABL1, ACTB, ACTL6A, ACTL6B, ADAM8, AMBRA1, ANXA1, AP3B1, ARID1A, ARID1B, ARID2, ASCL2, AXL, BATF, BCL6, BMP4, BRD2, BRD4, BRD7, BTK, CAMK4, CBFB, CCL19, CCR2, CD2,
CD27, CD46, CD69, CD80, CD86, CDKN2A, CLPTM1, CR1, CRTAM, CTLA4, DDRGK1, DUSP10, EP300, FANCA, FCRL3, FOXJ1, FOXN1, FOXO3, FOXP3, GAS6, GATA3, GLI2, GLI3, GPR65, HLA-DRA,
HLA-DRB1, HLA-G, HMGB1, ID2, IFNA2, IFNB1, IFNL1, IHH, IKZF3, IL10, IL12B, IL12RB1, IL18, IL2, IL23A, IL23R, IL27, IL2RA, IL2RG, IL36B, IL4, IL4I1, IL7, IL7R, INHA,
INHBA, INPP5D, IRF1, IRF4, JAK3, JUNB, KAT2A, KAT5, KCNK18, KLHL25, LAG3, LEF1, LGALS1, LILRB2, LILRB4, LOXL3, MALT1, MDK, METTL14, METTL3, MIR21, MIR30B, MMP14, NCKAP1L, NFAM1,
NFKBID, NFKBIZ, NKAP, NLRP3, OPA1, PBRM1, PCID2, PCK1, PHF10, PIK3R6, PNP, PRDM1, PRELID1, PRKCZ, PRKDC, PSG9, PSMA1, PSMA2, PSMA3, PSMA4, PSMA5, PSMA6, PSMA7, PSMB1, PSMB10,
PSMB2, PSMB3, PSMB4, PSMB8, PSMB9, PTPN2, RAG1, RAG2, RARA, RASGRP1, RC3H1, RC3H2, RHOA, RHOH, RUNX1, RUNX3, SART1, SFRP1, SH3RF1, SHH, SLAMF8, SLC4A2, SMAD7, SMARCA2, SMARCA4,
SMARCB1, SMARCC1, SMARCC2, SMARCD1, SMARCD2, SMARCD3, SMARCE1, SOCS1, SOCS5, SOD1, SOX12, SOX13, SOX4, SPI1, SPINK5, STAT5A, SYK, TBX21, TCF7, TESPA1, TGFB1, TGFBR2, TLR9, TMEM131L, TNFSF18,
TNFSF4, TNFSF9, TOX, VNN1, VSIR, XBP1, XRCC6, ZAP70, ZBTB1, ZBTB16, ZBTB7B, ZC3H12A, ZC3H8, ZFP36L1, ZFP36L2, ZMIZ1, ZNF683

Exact source: GO:0045619
